microRNA set: KIAA1524
Species: Homo sapiens
Database: miEAA, NPInter mature

microRNAs (40):
- hsa-miR-103a-2-5p
- hsa-miR-10a-3p
- hsa-miR-1251-5p
- hsa-miR-139-3p
- hsa-miR-154-3p
- hsa-miR-17-3p
- hsa-miR-181b-3p
- hsa-miR-187-3p
- hsa-miR-199a-5p
- hsa-miR-199b-5p
- hsa-miR-200b-5p
- hsa-miR-200c-3p
- hsa-miR-2113
- hsa-miR-218-1-3p
- hsa-miR-221-3p
- hsa-miR-222-3p
- hsa-miR-3120-3p
- hsa-miR-3129-5p
- hsa-miR-3140-3p
- hsa-miR-3146
- hsa-miR-3183
- hsa-miR-32-3p
- hsa-miR-338-3p
- hsa-miR-34c-3p
- hsa-miR-370-3p
- hsa-miR-4282
- hsa-miR-429
- hsa-miR-4291
- hsa-miR-487a-3p
- hsa-miR-518d-3p
- hsa-miR-518f-3p
- hsa-miR-520c-3p
- hsa-miR-526a-5p
- hsa-miR-539-5p
- hsa-miR-545-3p
- hsa-miR-548c-3p
- hsa-miR-548v
- hsa-miR-590-3p
- hsa-miR-942-5p
- hsa-miR-944
